Organism: Homo sapiens
Source: Rat Genome Database disease ontology annotations
Evidence codes: IAGP association of genotype and phenotype

Genes annotated directly (1):
- SCN1A (sodium voltage-gated channel alpha subunit 1): IAGP from ClinVar; IAGP from OMIM; IAGP from ClinVar PMID:11254445; 13 more

Disease: developmental and epileptic encephalopathy 6B
A developmental and epileptic encephalopathy characterized by early-infantile seizure onset, profoundly impaired intellectual development, and a hyperkinetic movement disorder that has material basis in heterozygous mutation in the SCN1A gene on chromosome 2q24.
Identifier: DOID:0070379
Synonyms: DEE6B; developmental and epileptic encephalopathy 6B, non-Dravet
Parent terms: is a autosomal dominant disease; is a developmental and epileptic encephalopathy
